GO term: keratinocyte activation
Species: Gallus gallus
Database: Gene Ontology annotations
Description: A change in the morphology or behavior of a keratinocyte resulting from exposure to an activating factor such as a cellular or soluble ligand. Upon activation, keratinocytes become migratory and hyperproliferative, and produce growth factors and cytokines.
Identifier: GO:0032980
Parent terms: is a cell activation
Aspect: biological process
Evidence codes: IEA electronic annotation

Genes annotated directly (1):
- NFKBIZ (NFKB inhibitor zeta): involved in, IEA
